# WISP2

Organism: Homo sapiens
Source: miEAA, miRTarBase mature

microRNAs (2):
- hsa-miR-124-3p
- hsa-miR-449a
